Organism: Danio rerio
Source: Gene Ontology annotations
Aspect: biological process
Evidence codes: IEA electronic annotation

Genes annotated directly (1):
- htr1aa (5-hydroxytryptamine receptor 1A a): involved in, IEA

Further genes annotated to more specific terms (20):
- scn1lab (sodium channel, voltage-gated, type I like, alpha b)
- agrp (agouti related neuropeptide)
- grp (gastrin-releasing peptide)
- opn4.1 (opsin 4.1)
- spx (spexin hormone)
- mc4r (melanocortin 4 receptor)
- pitpnc1a (phosphatidylinositol transfer protein cytoplasmic 1a)
- or55d1 (odorant receptor, family 55, subfamily D, member 1)
- nwk (neuropeptide WK)
- scd (stearoyl-CoA desaturase (delta-9-desaturase))
- ins (preproinsulin)
- nr1d1 (nuclear receptor subfamily 1, group d, member 1)
- tgfa (transforming growth factor, alpha)
- dhx30 (DExH-box helicase 30)
- opn4xb (opsin 4xb)
- npy (neuropeptide Y)
- ints1 (integrator complex subunit 1)
- smpx (small muscle protein X-linked)
- cfap20 (cilia and flagella associated protein 20)
- parp1 (poly (ADP-ribose) polymerase 1)

GO term: regulation of behavior
Any process that modulates the frequency, rate or extent of behavior, the internally coordinated responses (actions or inactions) of whole living organisms (individuals or groups) to internal or external stimuli.
Identifier: GO:0050795
Synonyms: regulation of behaviour
Parent terms: is a regulation of multicellular organismal process
Regulates: regulates behavior
Child terms with annotated genes: regulation of circadian sleep/wake cycle (5); positive regulation of behavior (4); negative regulation of behavior (3); regulation of feeding behavior (8); regulation of male mating behavior (1); regulation of locomotor rhythm (5); regulation of mechanosensory behavior (1); regulation of behavioral fear response (1)
